Organism: Homo sapiens
Source: Harmonizome dataset Phosphosite Textmining Biological Term Annotations
Set type: biological term
Association: protein-biological term associations by occurrence of biological term in abstracts of publications describing phosphosite on protein
Measurement: association by text-mining

Genes (99):
ABL1, ADD2, AKT1, AKT1S1, ALK, ANXA1, APBB2, AR, ATF2, ATM, BCR, BDKRB2, BMPR2, CASQ1, CAV1, CDKN1B, CEACAM1, CHEK1, CHEK2, CSNK2A1, DAG1, DDIT3, DSP, DTL, DYNLL1,
EEF2K, EFNB2, EIF4EBP1, ELK1, ESPL1, FABP4, FOXO3, FOXP3, GJA1, GSK3A, GSK3B, GTF2I, GYS1, H2AX, H3C1, HSPB6, IFI16, IRAK1, IREB2, IRS1, ITPR1, JAK2, KCNQ1, LRRK2, MAP2K1,
MAP3K7, MAPK1, MAPK14, MAPK3, MARCKS, MKNK1, MKNK2, MTOR, MYL9, NBN, NFAT5, NOS3, PDE6G, PDHA1, PECAM1, PFKFB1, PLK1, PRKAA1, PRKAA2, PRKAB1, PRKCZ, PRKD1, PRKG1, PTK2, RELA,
RET, RPS6, RPS6KA1, RPS6KB1, RPTOR, SFPQ, SH2B1, SHC1, SHC3, SIK1, SLC6A4, SMAD2, SMAD3, SRC, SREBF1, STAT3, TEK, TIRAP, TP53, TP73, TRPC6, TSC2, TSPY1, WWOX

Set: eg
Brain structure which is paired and part of the vestibulolateralis lobe of the cerebellum and extends fibers into the cerebellar crest. From Neuroanatomy of the Zebrafish Brain. (Experimental Factor Ontology, EFO_0003509)
